Gene set: SETDB1 (part 2 of 2)
Species: Homo sapiens
Database: Harmonizome dataset ChEA Transcription Factor Targets
Description: SET domain, bifurcated 1. This gene encodes a histone methyltransferase which regulates histone methylation, gene silencing, and transcriptional repression. This gene has been identified as a target for treatment in Huntington Disease, given that gene silencing and transcription dysfunction likely play a role in the disease pathogenesis. Alternatively spliced transcript variants of this gene have been described.[provided by RefSeq, Jun 2011] (NCBI Entrez Gene Database, 9869)
Link: http://www.ncbi.nlm.nih.gov/gene/9869
Set type: transcription factor
Association: target gene-transcription factor associations from low-throughput or high-throughput transcription factor functional studies
Measurement: association by data aggregation

Genes, continued:
MFSD6L, MFSD8, MGA, MGAT3, MICAL1, MICAL2, MICB, MICU1, MICU2, MIEN1, MIER3, MIF4GD, MIGA1, MINDY3, MIS18A, MIS18BP1, MISP, MITF, MKI67, MKRN1, MKRN3, MLF2, MLH3, MLLT1, MLLT6,
MLPH, MLXIPL, MMP15, MMP19, MMP2, MMRN2, MNS1, MNX1, MOAP1, MOB3C, MOCS1, MOGAT1, MOGAT2, MON2, MORC3, MOS, MOV10, MOV10L1, MPLKIP, MRAP2, MRAS, MRGPRE, MRI1, MRO, MRPL34,
MRPL39, MRPL40, MRPL44, MRPL55, MRPS10, MRPS2, MRPS28, MRPS6, MRS2, MS4A13, MSH2, MSH6, MSI1, MSI2, MSL3, MSLN, MST1R, MSTO1, MSX2, MTAP, MTARC1, MTCL1, MTDH, MTF1, MTG1,
MTHFD1L, MTHFD2, MTHFD2L, MTHFR, MTMR12, MTMR2, MTMR7, MTNR1A, MTR, MTRES1, MTSS1, MTUS2, MUC6, MUL1, MUS81, MVB12B, MVK, MYBL2, MYBPC3, MYC, MYCL, MYCN, MYEF2, MYG1, MYH3,
MYL12B, MYL9, MYLK3, MYO16, MYO18A, MYO1C, MYO1E, MYO1F, MYO3B, MYO5B, MYOD1, MYOG, MZB1, N4BP2, N4BP3, NAA16, NAA30, NAB2, NABP2, NACC1, NAGS, NAIF1, NAIP, NANOG, NANOS1,
NAP1L5, NAPRT, NAT8B, NBR1, NCAM2, NCAPG, NCAPG2, NCAPH, NCBP3, NCDN, NCF1, NCF4, NCOA3, NCOR2, NCS1, NDUFA6, NDUFAF4, NDUFAF5, NDUFB3, NDUFB4, NDUFB6, NDUFB7, NDUFS7, NECAB1, NECAB2,
NECTIN2, NECTIN3, NEDD1, NEFM, NEGR1, NEK3, NEK6, NELFA, NEMF, NEMP1, NENF, NES, NETO2, NEURL1, NEUROG1, NEXMIF, NF2, NFAM1, NFATC1, NFATC2, NFATC4, NFIX, NFKB1, NFKBIA, NFKBIZ,
NFRKB, NFXL1, NHERF4, NHLRC1, NHSL1, NIBAN2, NID2, NIFK, NIN, NINJ1, NIPBL, NIPSNAP2, NKAIN3, NKAPL, NKIRAS2, NKX2-1, NKX2-2, NKX2-3, NKX2-8, NLRP3, NLRP9, NMNAT2, NMRAL1, NNAT, NOAZFP,
NOC4L, NOD1, NOL10, NOL12, NOL3, NOM1, NOPCHAP1, NOS1AP, NOS3, NOSIP, NOTUM, NPAS1, NPAS3, NPB, NPC1L1, NPEPPS, NPFF, NPHP4, NPR3, NPTX2, NR0B1, NR0B2, NR1D2, NR2E1, NR2F2,
NR2F6, NR3C1, NR4A2, NR5A2, NRBF2, NRBP1, NRN1, NRSN2, NRXN1, NSA2, NSD1, NSFL1C, NSMCE1, NSUN2, NSUN5, NSUN7, NT5DC1, NTN3, NTN5, NTNG2, NUAK1, NUAK2, NUDT1, NUDT8, NUDT9,
NUF2, NUMBL, NUP107, NUP133, NUP153, NUP210, NUP42, NUP50, NUP62, NUPR1, NUS1, NXPH3, NXPH4, OASL, OAZ1, OBI1, OCSTAMP, ODAD3, ODAD4, ODC1, OGDHL, OIT3, OLA1, OLFM1, OLFML2B,
OLFML3, OLIG2, ONECUT1, ONECUT2, ONECUT3, OPA1, OPALIN, OPLAH, OPRK1, OR11G2, OR1J1, OR1J2, OR1M1, OR2T4, OR4B1, OR4C13, OR5AU1, OR6C6, OR6C74, OR6C76, OR7A17, OR7C2, OR7G3, OR8B4, OR8B8,
OR8G2P, ORAI1, ORC2, OS9, OSBP, OSBPL1A, OSBPL5, OSGEP, OSR1, OSR2, OSTM1, OTOP3, OTOS, OTP, OTX1, OTX2, OVOL1, OVOL2, OXA1L, OXCT1, OXR1, OXTR, P2RY6, P3H3, P4HA1,
PABIR1, PABPC4, PABPN1, PACSIN1, PADI3, PADI4, PADI6, PAH, PAIP1, PAK5, PALLD, PALM2AKAP2, PANK4, PANX1, PAPOLB, PAQR4, PAQR6, PAQR8, PAQR9, PARD6B, PARL, PARP11, PARP14, PATL2, PATZ1,
PAX2, PAX3, PAX6, PAX7, PAX9, PBX2, PBX3, PCBP3, PCDH7, PCDH8, PCDH9, PCDHB1, PCDHB14, PCDHB15, PCDHGA10, PCDHGA11, PCDHGA12, PCDHGA2, PCDHGA3, PCDHGA5, PCDHGA8, PCDHGB4, PCDHGB5, PCDHGB6, PCDHGB7,
PCED1A, PCLO, PCMTD1, PCOLCE2, PCSK9, PCYOX1L, PDC, PDCD1, PDCD6IP, PDCD7, PDCL, PDE2A, PDE4A, PDE4DIP, PDE6A, PDE7A, PDE8A, PDE9A, PDGFB, PDIA3, PDIK1L, PDLIM1, PDLIM2, PDLIM7, PDP2,
PDRG1, PDS5B, PDX1, PDYN, PDZD4, PEBP1, PECR, PEG10, PEG3, PELI3, PELP1, PEX10, PEX11G, PEX2, PEX26, PFDN6, PFKP, PFN1, PFN2, PFN4, PGBD5, PGBDF, PGC, PGD, PGF,
PGK1, PGLS, PGM1, PGM2L1, PGS1, PHC2, PHF11, PHF21A, PHF21B, PHLDA3, PHLDB3, PHOX2A, PHTF1, PHYKPL, PI4KA, PIANP, PIAS3, PIDD1, PIGS, PIGT, PIGY, PIK3C3, PIK3CD, PIK3R1, PILRA,
PIM1, PINK1, PINX1, PIP4K2B, PIP4K2C, PIP5K1C, PIRT, PITPNB, PITX1, PITX2, PJA1, PKD2, PKD2L2, PKDCC, PKN3, PKNOX1, PLA2G1B, PLA2G2D, PLA2G4C, PLA2G5, PLA2R1, PLAG1, PLAGL1, PLAUR, PLCB2,
PLCXD1, PLCXD3, PLD6, PLEC, PLEKHA4, PLEKHF1, PLEKHG1, PLEKHG4, PLEKHG6, PLEKHO2, PLET1, PLIN3, PLOD2, PLP2, PLPPR1, PLRG1, PLS1, PLSCR3, PLSCR4, PLTP, PLVAP, PLXNB1, PLXNC1, PLXND1, PMM1,
PMM2, PNLIP, PNLIPRP2, PNO1, PNPLA1, PNPLA5, POC5, PODXL2, POFUT3, POGK, POLD2, POLD3, POLDIP2, POLDIP3, POLE4, POLL, POLM, POLN, POLR1B, POLR1D, POLR1F, POLR1H, POLR2E, POLR2J, POLR2M,
POLR3F, POLR3G, POLR3GL, POLR3K, POLRMT, POMGNT2, POMT2, PON2, POR, POU2F2, POU3F2, POU4F2, PP2D1, PPAN, PPARD, PPCDC, PPFIBP2, PPID, PPIP5K1, PPM1A, PPM1B, PPM1H, PPP1R12A, PPP1R15A, PPP1R15B,
PPP1R1B, PPP1R2, PPP1R26, PPP1R3A, PPP1R3D, PPP1R8, PPP1R9A, PPP2R1A, PPP2R5C, PPP4C, PPP4R2, PRAG1, PRDM12, PRDM14, PRDM2, PRDM4, PRDM6, PRDX5, PRELID2, PRELID3B, PREX2, PRKAB2, PRKAG2, PRKAR2B, PRKCA,
PRKCH, PRKCSH, PRKCZ, PRKG1, PRKRIP1, PRKX, PRLR, PRMT2IP, PRMT5, PRMT6, PRMT8, PROCR, PROKR2, PROS1, PROSER2, PROX1, PROZ, PRPF38B, PRPF6, PRR14, PRR3, PRRC2A, PRRC2B, PRRT3, PRSS1,
PRSS3, PRSS50, PRSS54, PRX, PSAP, PSD, PSD2, PSEN1, PSEN2, PSMB10, PSMB5, PSMB6, PSMB9, PSMC3, PSMC6, PSMD6, PSME1, PSME4, PSRC1, PTCH1, PTF1A, PTGDR2, PTGER1, PTGER2, PTGES2,
PTGES3, PTGIS, PTH2, PTH2R, PTK2, PTOV1, PTPDC1, PTPN13, PTPN14, PTPN18, PTPN6, PTPN9, PTPRG, PTPRS, PTS, PTTG1IP, PUF60, PUM3, PUS3, PWWP2B, PXK, PXMP4, PXYLP1, PYGL, PYM1,
QRFP, QTRT1, RAB19, RAB1A, RAB25, RAB2A, RAB2B, RAB31, RAB32, RAB33B, RAB38, RAB3IL1, RAB40B, RAB44, RAB4B, RAB5B, RAB6B, RABGEF1, RAC3, RACK1, RAD50, RAD51AP2, RAD52, RAD9A, RAI14,
RALBP1, RALGPS2, RALY, RANBP1, RAP1B, RAP1GAP, RAP1GDS1, RAPGEF1, RAPGEF3, RAPGEF4, RARG, RARRES2, RASA1, RASAL1, RASD2, RASGRF1, RASGRF2, RASGRP1, RASIP1, RASL10A, RASL11A, RASSF3, RAVER2, RAX, RB1CC1,
RBBP4, RBBP5, RBBP7, RBFA, RBFOX2, RBM17, RBM19, RBM24, RBM34, RBM38, RBM6, RBM8A, RBMX, RBMXL2, RBPJ, RBPJL, RC3H1, RCAN1, RCAN2, RCAN3, RCBTB1, RCN3, RDH13, RDH16, RDM1,
RDX, REEP4, RELA, RETREG1, REV3L, RFC1, RFC5, RFLNA, RFNG, RFWD3, RFX3, RFX7, RFXAP, RGCC, RGL2, RGL3, RGMA, RGS20, RHBDD2, RHBDD3, RHOB, RHOD, RHOU, RHOV, RICTOR,
RIGI, RILP, RIMBP3, RIMOC1, RIN3, RING1, RIPK3, RMDN1, RMDN2, RMI1, RNASEH2A, RNASEH2B, RND1, RNF103, RNF112, RNF125, RNF130, RNF145, RNF167, RNF168, RNF17, RNF207, RNF216, RNF220, RNFT2,
RNGTT, RNPEPL1, RPA3, RPAP3, RPE, RPF1, RPF2, RPH3A, RPL10A, RPL21, RPL26, RPL37, RPL38, RPL39L, RPL7L1, RPLP0, RPLP2, RPN1, RPP14, RPP21, RPP25, RPP25L, RPP38, RPRD1B, RPRM,
RPS14, RPS15, RPS15A, RPS16, RPS17, RPS19BP1, RPS20, RPS27A, RPS29, RPS6KA4, RPS6KB2, RPS8, RPUSD1, RRAD, RRN3, RRP1B, RRP8, RRS1, RSAD1, RSPH3, RTCA, RTF2, RTKN2, RTL1, RTL6,
RTN4, RTN4RL2, RTP3, RTRAF, RTTN, RUFY2, RUNX1T1, RUNX3, RUSC2, RUSF1, RWDD1, RYK, S100A1, S100A14, S100A9, S1PR3, S1PR4, SAA1, SAC3D1, SAFB2, SALL1, SALL3, SAMD10, SAMD8, SAMTOR,
SAP130, SAP18, SAP25, SAPCD1, SARAF, SATB2, SAYSD1, SC5D, SCAF11, SCAF4, SCAI, SCAMP2, SCAMP5, SCARB1, SCARF2, SCCPDH, SCD5, SCFD1, SCG3, SCGB3A1, SCHIP1, SCLY, SCN10A, SCN1B, SCN3B,
SCNN1G, SCOC, SCRN2, SCUBE1, SCUBE3, SCYL1, SCYL3, SDC3, SDC4, SDCBP, SDCBP2, SDCCAG8, SDF2L1, SDHAF3, SDHAF4, SEC14L1, SEC16B, SEC22A, SEC22C, SEC23A, SEC23IP, SEC24B, SEC24C, SEC61B, SEC63,
SECISBP2L, SELENOF, SELENOK, SELENOT, SEMA3F, SEMA4D, SEMA5B, SEMA6A, SENP6, SENP7, SEPHS2, SEPTIN8, SEPTIN9, SERHL, SERP1, SERPINA1, SERPINB6, SERPINF1, SERPING1, SESN2, SETD3, SETD6, SETDB2, SFMBT2, SFR1,
SFRP1, SFTPD, SFXN1, SFXN3, SGF29, SGPL1, SGTA, SH2B1, SH2B3, SH3BGRL3, SH3BP5, SH3GL1, SH3GLB1, SH3PXD2A, SH3PXD2B, SH3RF1, SH3RF3, SHANK2, SHANK3, SHC3, SHCBP1, SHCBP1L, SHISA2, SHISA5, SHISAL2B,
SHLD2, SHMT1, SHMT2, SHROOM3, SIAH1, SIGIRR, SIM1, SIPA1, SIRT1, SIRT5, SIRT6, SIX2, SIX3, SKA1, SKAP2, SKI, SKIDA1, SKOR1, SLAMF6, SLC10A6, SLC10A7, SLC12A2, SLC12A4, SLC12A8, SLC15A1,
SLC16A11, SLC16A13, SLC16A14, SLC16A3, SLC16A6, SLC16A8, SLC17A9, SLC19A1, SLC1A3, SLC1A4, SLC1A5, SLC20A1, SLC22A12, SLC22A13, SLC22A16, SLC22A2, SLC22A25, SLC25A11, SLC25A19, SLC25A25, SLC25A31, SLC25A32, SLC25A33, SLC25A38, SLC25A40,
SLC25A44, SLC25A46, SLC26A11, SLC26A5, SLC26A8, SLC28A1, SLC29A1, SLC29A2, SLC2A3, SLC2A7, SLC30A8, SLC33A1, SLC35A2, SLC35B2, SLC35B3, SLC35B4, SLC35D3, SLC35E3, SLC35F1, SLC35F4, SLC35F6, SLC35G1, SLC37A1, SLC37A3, SLC38A1,
SLC38A10, SLC38A2, SLC39A10, SLC3A2, SLC44A3, SLC44A4, SLC44A5, SLC45A4, SLC46A1, SLC46A2, SLC46A3, SLC47A1, SLC48A1, SLC4A3, SLC5A3, SLC5A5, SLC66A3, SLC6A12, SLC6A15, SLC6A19, SLC6A6, SLC71A2, SLC7A3, SLC7A6, SLC7A8,
SLC7A9, SLC8B1, SLC9A8, SLC9D1, SLCO1C1, SLCO2A1, SLCO2B1, SLF2, SLK, SLPI, SLX1B, SLX4, SMAD5, SMAD6, SMAD7, SMAP1, SMARCA2, SMARCA5, SMARCAD1, SMARCD1, SMC3, SMCHD1, SMG1, SMG5, SMG9,
SMIM12, SMIM14, SMIM19, SMIM24, SMIM3, SMPD4, SMPDL3A, SMTN, SMTNL1, SMTNL2, SMUG1, SMYD3, SNAI1, SNAP23, SNAP29, SNAPC2, SNAPC3, SNCG, SNF8, SNHG11, SNHG7, SNN, SNORA74A, SNRNP70, SNRPB2,
SNRPD2, SNRPN, SNTA1, SNX16, SNX18, SNX20, SNX24, SNX29, SNX3, SNX31, SNX32, SNX6, SNX9, SOCS2, SOCS7, SON, SOX1, SOX2, SOX21, SOX30, SOX4, SOX6, SOX9, SP3, SP4,
SP5, SP8, SPACA1, SPACA7, SPAG17, SPATA22, SPATA3, SPATA33, SPATS2, SPCS3, SPDEF, SPECC1L, SPEF2, SPEG, SPG7, SPIN1, SPIN2A, SPMIP3, SPMIP8, SPNS1, SPO11, SPOCK1, SPOCK2, SPOP, SPPL2A,
SPPL2C, SPRED2, SPRING1, SPRY1, SPRY2, SPSB4, SQLE, SRD5A1, SRD5A2, SRD5A3, SREK1, SREK1IP1, SRGAP1, SRGAP3, SRM, SRP9, SRRM2, SRRM4, SRRT, SRSF2, SRXN1, SSBP4, SSC5D, SSH1, SSR1,
SSR2, SST, SSTR3, SSX2IP, ST3GAL4, ST6GALNAC2, ST8SIA1, STAC2, STAG1, STAG3, STAM, STAMBP, STARD5, STAT5A, STC1, STC2, STEAP3, STEAP4, STK17B, STK31, STK35, STK38, STK39, STK40, STMN1,
STMN2, STN1, STOML1, STPG1, STPG2, STRA8, STRN4, STX11, STX16, STX4, STX5, STXBP1, STYXL2, SUGT1, SULF1, SULF2, SULT1C2, SULT2A1, SUMF2, SUMO2, SUMO3, SUPT3H, SUPT4H1, SURF6, SUSD2,
SUSD4, SUSD5, SVIL, SYCE1, SYCP1, SYCP2, SYN3, SYNC, SYNCRIP, SYNDIG1, SYNE2, SYNGR1, SYNGR2, SYNM, SYNPO, SYP, SYPL2, SYT11, SYT15, SYT17, SYT9, SYTL1, SYTL3, TAAR9, TAB1,
TAC4, TACR2, TACSTD2, TADA2A, TADA3, TAF1C, TAF5L, TAF6, TAF7L, TAF8, TAFA5, TAGAP, TAMALIN, TAMM41, TANC2, TAP1, TARBP2, TAS2R14, TAS2R39, TAS2R7, TBC1D32, TBC1D7, TBCB, TBCEL, TBCK,
TBKBP1, TBL1X, TBL1XR1, TBR1, TBX1, TBX15, TBX18, TBX2, TBX20, TBX3, TBX5, TC2N, TCAM1P, TCEA2, TCEA3, TCEANC2, TCF15, TCFL5, TCHP, TCL1A, TCP11, TCP11L1, TDRD12, TDRD7, TDRKH,
TDRP, TEAD4, TEC, TEDC1, TEF, TEKTIP1, TENM4, TENT4A, TERC, TERF1, TERF2IP, TES, TESC, TESK1, TESMIN, TEX12, TEX19, TEX2, TEX264, TEX35, TFAP2A, TFAP2C, TFAP4, TFDP2, TFEB,
TGDS, TGIF1, TGOLN2, TGS1, TH, THAP3, THNSL1, THOC6, THOC7, THOP1, THRA, THSD4, THTPA, THYN1, TIA1, TIAL1, TIAM1, TICAM1, TIE1, TIFAB, TIMCC, TIMM10, TIMP4, TINF2, TIPARP,
TIPE1, TIPE2, TJP2, TJP3, TK1, TK2, TLE3, TLE4, TLE6, TLK2, TLN2, TLNRD1, TLR2, TLX2, TLX3, TM6SF2, TM7SF3, TM9SF2, TM9SF3, TMBIM6, TMC1, TMCO4, TMED9, TMEM107, TMEM108,
TMEM121, TMEM121B, TMEM130, TMEM135, TMEM147, TMEM14A, TMEM158, TMEM161B, TMEM168, TMEM17, TMEM177, TMEM184B, TMEM186, TMEM201, TMEM220, TMEM229A, TMEM232, TMEM233, TMEM237, TMEM239, TMEM242, TMEM243, TMEM252, TMEM253, TMEM260,
TMEM266, TMEM268, TMEM270, TMEM278, TMEM38B, TMEM40, TMEM44, TMEM50B, TMEM53, TMEM54, TMEM59, TMEM63A, TMEM64, TMEM68, TMEM79, TMEM81, TMEM88, TMOD3, TMPO, TMPRSS12, TMPRSS13, TMTC2, TMTC4, TMUB1, TMX3,
TNFAIP3, TNFRSF12A, TNFRSF14, TNFRSF17, TNFRSF18, TNFRSF1A, TNFRSF21, TNFRSF25, TNFSF11, TNFSF13B, TNK2, TNNC2, TNNI3, TNNT2, TNPO1, TNRC18, TNRC6B, TNS2, TNS3, TOM1L1, TOMM40, TOMM6, TOP1MT, TOR1AIP1, TOR1B,
TOX3, TPBG, TPD52, TPK1, TPM1, TPM2, TPSAB1, TPT1P1, TRA2A, TRA2B, TRADD, TRAF1, TRAF3, TRAF3IP2, TRAF4, TRAK1, TRAM1, TREX1, TRH, TRIL, TRIM10, TRIM15, TRIM24, TRIM28, TRIM29,
TRIM3, TRIM33, TRIM44, TRIM46, TRIM52, TRIM55, TRIM56, TRIM6, TRIM60, TRIM61, TRIM62, TRIM71, TRIM72, TRIP4, TRMT1, TRMT2A, TRMT6, TRPC1, TRPC4AP, TRPC6, TRPM2, TRPM4, TRPM7, TRPT1, TRPV4,
TSC22D1, TSC22D4, TSLIG1, TSN, TSNAX, TSPAN2, TSPAN4, TSPAN5, TSPYL5, TSSK1B, TSSK6, TTC13, TTC17, TTC24, TTC7A, TTC9B, TTF1, TTF2, TTYH3, TUB, TUBA8, TUBB, TUBB2B, TUBB3, TUBB4B,
TUBE1, TUFM, TUG1, TULP1, TUSC1, TUT7, TWF2, TXLNG, TXNDC17, TXNL1, TYK2, TYRO3, TYW5, UBA2, UBA5, UBAC1, UBALD2, UBB, UBC, UBE2B, UBE2E2, UBE2L3, UBE3B, UBE3C, UBE3D,
UBIAD1, UBL5, UBP1, UBR7, UBXN1, UBXN2A, UCHL1, UCHL3, UCK2, UCMA, UCN3, UGCG, UGT1A5, UGT2B10, ULK1, UMOD, UNC13A, UNC13D, UNC5D, UNCX, UNG, UPK2, UPP1, UQCC2, URI1,
USB1, USF2, USH1G, USP12, USP13, USP14, USP22, USP28, USP29, USP38, USP48, USP49, USP7, USP9X, USPL1, UTP11, UVRAG, UVSSA, VANGL1, VARS2, VAT1, VAX2, VCL, VDAC1, VDAC3,
VDR, VEZT, VGF, VIPAS39, VIRMA, VKORC1L1, VMA12, VMO1, VPS13B, VPS16, VPS18, VPS36, VPS41, VPS4A, VPS8, VSIG8, VSTM2B, VSTM5, VSX2, VTCN1, VWA1, WASF2, WBP1, WBP11, WBP2,
WDR18, WDR20, WDR26, WDR36, WDR38, WDR41, WDR46, WDR54, WDR70, WDR74, WDR75, WDR77, WDR86, WDSUB1, WEE1, WFDC1, WFIKKN1, WNK1, WNK4, WNT10A, WNT10B, WNT2B, WNT6, WNT7B, WNT8B,
WRAP53, WSB2, WT1, WTIP, WWP1, XKR5, XRCC1, XRCC5, XRN1, XRN2, XTBD1, YEATS4, YIPF5, YRDC, YTHDC1, YTHDF2, YWHAE, YWHAQ, YWHAZ, YY1, ZBTB12, ZBTB14, ZBTB18, ZBTB2, ZBTB24,
ZBTB34, ZBTB39, ZBTB40, ZBTB41, ZBTB44, ZBTB45, ZBTB7A, ZBTB7B, ZBTB7C, ZBTB8B, ZC2HC1A, ZC3H12A, ZC3H14, ZC3H7A, ZC3H8, ZC3HAV1L, ZCCHC3, ZCWPW1, ZDHHC11, ZDHHC14, ZDHHC18, ZDHHC19, ZDHHC4, ZDHHC5, ZEB1,
ZFAND4, ZFHX2, ZFHX3, ZFP36L1, ZFR2, ZFYVE16, ZFYVE27, ZHX3, ZIC1, ZIC2, ZIC5, ZMAT2, ZMAT3, ZMIZ1, ZMYM2, ZMYM6, ZMYND8, ZNF106, ZNF12, ZNF184, ZNF205, ZNF22, ZNF23, ZNF24, ZNF263,
ZNF267, ZNF274, ZNF280D, ZNF286A, ZNF287, ZNF296, ZNF318, ZNF319, ZNF326, ZNF335, ZNF346, ZNF395, ZNF398, ZNF428, ZNF442, ZNF443, ZNF445, ZNF467, ZNF48, ZNF503, ZNF516, ZNF518A, ZNF519, ZNF526, ZNF541,
ZNF546, ZNF560, ZNF565, ZNF566, ZNF585A, ZNF592, ZNF616, ZNF628, ZNF629, ZNF644, ZNF655, ZNF658, ZNF665, ZNF667, ZNF668, ZNF703, ZNF729, ZNF761, ZNF768, ZNF770, ZNF777, ZNF780A, ZNF780B, ZNF787, ZNF790,
ZNF791, ZNF827, ZNF878, ZNF91, ZNFX1, ZNHIT3, ZNRF4, ZP2, ZPBP, ZPBP2, ZRANB1, ZRANB2, ZRSR2P1, ZSCAN10, ZSCAN2, ZSCAN20, ZSCAN25, ZSCAN5B, ZSWIM1, ZSWIM2, ZSWIM4, ZSWIM5, ZUP1, ZYG11B, ZYX
